Gene list: SOX12
Species: Homo sapiens
Database: Enrichr library Enrichr Submissions TF-Gene Coocurrence
Set type: genes that most often occur with a transcription factor in gene lists submitted by users
Resource: http://amp.pharm.mssm.edu/Enrichr

Genes (299):
ABCB1, ACTN1, ADGRL1, AGRN, AHDC1, AHNAK, ALCAM, ANK1, APOE, ARID1A, ARID5B, ARL4C, AURKB, BACH2, BAHCC1, BASP1, BCAT1, BCL11A, BCL2L11, BCL6, BCL7A, BCL9, BCL9L, BHLHE40, BMF,
BTG2, CACNA1A, CAMK2N1, CBX2, CCND1, CCND2, CDC25B, CDH2, CDK6, CDKN1A, CDKN1C, CDT1, CEBPB, CELSR1, CHD6, CHD7, CHEK2, CIC, CITED2, CKB, COL18A1, COL1A1, COL5A1, CRIP2, CTDSP2,
CTXN1, CXXC5, DAB2IP, DBN1, DBP, DDIT4, DDOST, DDR1, DDR2, DHRS3, DLC1, DNMT3A, DNPEP, DPYSL2, DUSP1, DUSP4, DUSP5, DUSP6, E2F1, E2F2, E2F8, EFNB2, EGR1, ELOVL6, ENAH,
ENC1, ERF, ETV4, ETV5, FABP5, FADS1, FADS2, FANCA, FASN, FEM1C, FGFR1, FJX1, FKBP5, FLNB, FN1, FOS, FOSB, FOSL2, FOXM1, FOXO3, FSCN1, FZD2, FZD9, GADD45B, GDF15,
GJA1, GPC1, GPI, GPT2, GRB10, GSE1, H1-0, H1-10, H2AX, HES1, HES6, HHAT, HMGA1, HNRNPU, HOOK1, HOOK2, HSPB1, ID1, ID2, ID3, IER2, IER5L, IGF1R, IGFBP2, IGFBP5,
INSIG1, IRF2BPL, IRS1, IRS2, ITGA6, ITM2C, JADE2, JARID2, JUN, JUNB, JUND, KCTD15, KDM5B, KDM6B, KHSRP, KLF10, KLF13, KLF16, KLF4, KLF6, KLF9, LEF1, LFNG, LMNB1, LOXL2,
LRIG1, LRP8, LTBP4, MARCKS, MARCKSL1, MAZ, MCM2, MDK, MEF2D, MEX3A, MIDN, MKI67, MKNK2, MLF2, MNT, MRPS12, MRTFA, MTSS2, MXD4, MXI1, MYBL2, MYC, MYCN, NAV1, NAV2,
NCOA3, NCOR2, NDRG1, NECTIN1, NFIA, NFIB, NFIC, NFIX, NLGN2, NOTCH1, NPPC, NR1D1, NR2F1, NR2F2, NR2F6, NR4A1, NREP, NRP2, NT5DC2, ODC1, PATZ1, PBX1, PCBP4, PCDHB16, PDPK1,
PFKFB3, PGF, PHLDA1, PIGU, PITPNM2, PKM, PKN1, PLEC, PLK1, PLXNA1, PLXND1, PMEPA1, PNRC1, POLR1B, POLR1G, PRG2, PRKCSH, PRNP, PRR12, PSAT1, PTK7, PTMA, PTMS, PTP4A3, PTPRS,
PXDN, RARA, RARG, RCC2, RCOR2, RHOB, RRM2, RXRA, SATB1, SBK1, SERPINB8, SERPINE2, SGK1, SH3PXD2A, SLC1A4, SLC1A5, SLC25A23, SLC2A1, SLC38A1, SLC38A2, SLC7A1, SLC7A11, SLC7A5, SMAD3, SMAD7,
SMIM29, SOCS2, SOCS3, SOX11, SOX2, SOX4, SOX9, SREBF1, SRM, STC2, STMN1, SULF2, TCF3, TCF4, TFAP4, THBS1, TINAGL1, TK1, TNRC18, TOP2A, TPM1, TRAF3, TRAF4, TRIB1, TRIB2,
TRIB3, TRIM28, TRIM8, TSC22D1, TTYH3, TUBB, TUBB2B, TUBB3, TXNIP, UBTF, UHRF1, UNC5B, VAT1, VCAN, VEGFA, VIM, VSIG2, ZBTB7A, ZCCHC3, ZFHX3, ZFP36L1, ZFP36L2, ZMIZ1, ZMYND8
